Complement and coagulation cascades
Rattus norvegicus, Wikipathways, Enrichment Map gene sets

Identifier: WP547

Genes (52):
- A2m (alpha-2-macroglobulin)
- C1qa (complement C1q A chain)
- C1qb (complement C1q B chain)
- C1qc (complement C1q C chain)
- C1r (complement C1r)
- C1s (complement C1s)
- C2 (complement C2)
- C3ar1 (complement C3a receptor 1)
- C4a (complement C4A (Rodgers blood group))
- C6 (complement C6)
- C8b (complement C8 beta chain)
- C9 (complement C9)
- Cd46 (CD46 molecule)
- Cd55 (CD55 molecule (Cromer blood group))
- Cd59b (CD59b molecule)
- Cfb (complement factor B)
- Cfd (complement factor D)
- Cfh (complement factor H)
- Cfi (complement factor I)
- Cpb2 (carboxypeptidase B2)
- Cr1l (complement C3b/C4b receptor 1 like)
- Cr2 (complement C3d receptor 2)
- F10 (coagulation factor X)
- F12 (coagulation factor XII)
- F13b (coagulation factor XIII B chain)
- F2 (coagulation factor II, thrombin)
- F2r (coagulation factor II (thrombin) receptor)
- F3 (coagulation factor III, tissue factor)
- F7 (coagulation factor VII)
- F8 (coagulation factor VIII)
- F9 (coagulation factor IX)
- Fgb (fibrinogen beta chain)
- Klkb1 (kallikrein B1)
- Kng2 (kininogen 2)
- Kng2l1 (kininogen 2-like 1)
- Masp1 (MBL associated serine protease 1)
- Masp2 (MBL associated serine protease 2)
- Mbl1 (mannose binding lectin 1)
- Plat (plasminogen activator, tissue type)
- Plau (plasminogen activator, urokinase)
- Plaur (plasminogen activator, urokinase receptor)
- Plg (plasminogen)
- Proc (protein C, inactivator of coagulation factors Va and VIIIa)
- Pros1 (protein S)
- Serpinc1 (serpin family C member 1)
- Serpind1 (serpin family D member 1)
- Serpine1 (serpin family E member 1)
- Serpinf2 (serpin family F member 2)
- Serping1 (serpin family G member 1)
- Tfpi (tissue factor pathway inhibitor)
- Thbd (thrombomodulin)
- Vwf (von Willebrand factor)
